# centriole

Organism: Homo sapiens
Source: Harmonizome dataset COMPARTMENTS Text-mining Protein Localization Evidence Scores
Set type: cellular component
Association: protein-cellular component associations from automated text-mining of biomedical literature
Measurement: association by text-mining

A cellular organelle, found close to the nucleus in many eukaryotic cells, consisting of a small cylinder with microtubular walls, 300-500 nm long and 150-250 nm in diameter. It contains nine short, parallel, peripheral microtubular fibrils, each fibril consisting of one complete microtubule fused to two incomplete microtubules. Cells usually have two centrioles, lying at right angles to each other. At division, each pair of centrioles generates another pair and the twin pairs form the pole of the mitotic spindle. (Gene Ontology, GO_0005814)

Genes (263):
PLK4 CEP152 CNTLN CPAP CEP135 PCNT CEP164 ODF2 CEP192 NIN STIL CNTROB CEP97 PLK1 CEP250 CETN2 NEK2 TUBE1 CEP63 CEP170 CEP120 POC1B TTBK2 SASS6 CEP290
C2CD3 OFD1 CEP89 CDK5RAP2 IFT88 CETN3 TUBA1A CETN1 SCLT1 POC1A FOXJ1 PLK2 CEP295 CEP83 ESPL1 KIF24 FAM161A CCDC78 CEP57 TUBD1 CDK2 CEP70 POC5 NEK1 RTTN
NEURL4 TSSK2 NEK8 CCNF TSKS FBXW5 CCP110 LRRC45 TBCCD1 HAUS2 CEP350 NPHP4 NUBP1 BNIP2 C10orf90 NUBP2 SPICE1 DYNC2I2 KIAA0586 NUMA1 CCDC14 KIAA0753 CCDC13 KIZ RAB8A
SGO1 SDCCAG8 INVS USP33 MKS1 KCTD17 DEUP1 AHI1 FBF1 CEP76 SPEF1 SHH DCTN1 PARD6G MPEG1 IFT20 ARL13B GLOD4 ZMYND10 SPATC1 TBCD CDK1 NEDD1 TPGS1 CC2D2A
BBS2 NEK7 NPHP3 KCNA10 NPHP1 BRCA1 RILPL1 ARL2BP TCFL5 KIF11 TMEM67 TUBGCP2 PTTG1 PCM1 RPGRIP1 SPATA4 IFT52 STOML3 MOB1B ABLIM3 MEIG1 CBY1 KIF3A TEKT3 RPGR
ARHGEF10 SAXO6 CEP55 TSSK6 USP9X NEK6 ARL3 E2F5 FAM161B NEK9 SPAG5 CEP162 PTPA HSPA6 NPM1 CCNY HOOK2 DNAJB6 GLI3 BLOC1S2 CUL1 PPP3R1 TEKT4 RILPL2 MOB1A
AGTPBP1 AGBL4 KATNB1 PKD1L1 CCNO ABLIM1 HTR6 AURKC TBCC GLI2 DNALI1 DNAAF11 GOLGB1 USP44 TROAP PKHD1 TEKT1 BBS4 RANBP10 LZTS2 LCA5 VDAC3 SPAG16 IFT74 TP53
CNN2 IFT25 DYNC2H1 CEP131 SSTR3 SFI1 AURKA SKP1 TEKT2 FBXO5 AGAP2 PARP3 BBS5 SSNA1 CDC25B BNC1 SPAG4 STK38 ACP3 BBS7 ZBTB20 PACRG CALM2 CALM3 CALM1
EVI5 CCT3 NUP62 IFT46 AKAP4 ALMS1 UNC119 CENPW PRKN CENPE MLF1 SERPINE2 CC2D1A CDC20 AKAP3 WDR19 SCYL1 SIK2 E2F4 MRPL49 HERC2 MAP4 SGO2 MKKS SAV1
SKA1 FRMD6 CRYGD ERAS SSX2IP TUBGCP4 FTCD MARK4 CCNG2 NXN CIB1 PIP5K1C TPX2 ARR3 MINK1 NOTCH1 MAD2L2 GORASP2 MAP2 PKD2L1 POLB FBXW7 CDK19 ANAPC5 RGS14
HYLS1 WNT2B BRCA2 DVL3 NDE1 STK3 TTK TSPO SNED1 CCNB1 PNP GMNN STK26
